Histiocytosis haematophagic
Homo sapiens, DisGeNET, all sources

UMLS: C0876991
Class: Disease or Syndrome

Score 0.1 to 0.3 (7):
- RAB27A (RAB27A, member RAS oncogene family)
- STXBP2 (syntaxin binding protein 2)
- PRF1 (perforin 1)
- STX11 (syntaxin 11)
- SLC7A7 (solute carrier family 7 member 7)
- HAVCR2 (hepatitis A virus cellular receptor 2)
- UNC13D (unc-13 homolog D)

Score below 0.1, mostly text-mined (29):
IL2, F2RL1, GZMB, HMOX1, IFNG, IL18, NCAM1, CD163, KRT20, ALB, CD1A, MS4A1, ERG, FUS, GATA2, IL12RB1, SH2D1A, NOS1, NOS2, TNF, KAT6A, IL18BP, NCOA2, NAAA, MRTFA,
RBM15, SIRPA, TMEM201, LIAT1
